# hepatic veno-occlusive disease

Organism: Homo sapiens
Source: Rat Genome Database disease ontology annotations
Evidence codes: EXP inferred from experiment; IAGP association of genotype and phenotype; IEP expression pattern; ISO sequence orthology

A hepatic vascular disease that is characterized by obstruction of some of the small veins of the liver.

Genes annotated directly (10):
- ADAMTS13 (ADAM metallopeptidase with thrombospondin type 1 motif 13): IEP PMID:12040478
- THBS1 (thrombospondin 1): EXP from CTD PMID:35357534
- GSTM1 (glutathione S-transferase mu 1): susceptibility, IAGP PMID:15142875
- HFE (homeostatic iron regulator): susceptibility, IAGP PMID:15834437
- CSF3 (colony stimulating factor 3): EXP from CTD PMID:8602625
- HMOX1 (heme oxygenase 1): ISO PMID:19387321
- OCLN (occludin): EXP from CTD PMID:17015055
- MTHFR (methylenetetrahydrofolate reductase): susceptibility, IAGP PMID:24583625
- MMP9 (matrix metallopeptidase 9): ISO PMID:23303633
- ASIP (agouti signaling protein): ISO from CTD PMID:32937126

Further genes annotated to more specific terms (1):
- SP110 (SP110 nuclear body protein)

Identifier: DOID:0080177
Synonyms: hepatic veno-occlusive diseases; sinusoidal obstruction syndrome
Parent terms: is a hepatic vascular disease; is a Veno-Occlusive Disease
Child terms with annotated genes: hepatic venoocclusive disease with immunodeficiency (1)
